Organism: Homo sapiens
Source: miEAA, miRTarBase mature

microRNAs (29):
- hsa-miR-122-5p
- hsa-miR-1248
- hsa-miR-1267
- hsa-miR-1304-3p
- hsa-miR-143-5p
- hsa-miR-1470
- hsa-miR-204-5p
- hsa-miR-3135b
- hsa-miR-3650
- hsa-miR-3652
- hsa-miR-3664-5p
- hsa-miR-367-5p
- hsa-miR-4423-5p
- hsa-miR-4430
- hsa-miR-4446-5p
- hsa-miR-451b
- hsa-miR-4639-3p
- hsa-miR-4667-3p
- hsa-miR-4701-5p
- hsa-miR-4755-5p
- hsa-miR-5006-3p
- hsa-miR-504-3p
- hsa-miR-5698
- hsa-miR-642a-5p
- hsa-miR-6499-3p
- hsa-miR-6501-5p
- hsa-miR-6794-3p
- hsa-miR-6823-5p
- hsa-miR-744-3p

microRNA set: ST3GAL1
